PDGFRA
Homo sapiens, Harmonizome dataset KEA Substrates of Kinases

platelet-derived growth factor receptor, alpha polypeptide. This gene encodes a cell surface tyrosine kinase receptor for members of the platelet-derived growth factor family. These growth factors are mitogens for cells of mesenchymal origin. The identity of the growth factor bound to a receptor monomer determines whether the functional receptor is a homodimer or a heterodimer, composed of both platelet-derived growth factor receptor alpha and beta polypeptides. Studies suggest that this gene plays a role in organ development, wound healing, and tumor progression. Mutations in this gene have been associated with idiopathic hypereosinophilic syndrome, somatic and familial gastrointestinal stromal tumors, and a variety of other cancers. [provided by RefSeq, Mar 2012] (NCBI Entrez Gene Database, 5156)

Link: http://www.ncbi.nlm.nih.gov/gene/5156
Set type: kinase
Association: substrate-kinase associations from low-throughput or high-throughput phosphoproteomics data
Measurement: association by data aggregation

Genes (12):
CBL, GAB1, PDGFRA, PDGFRB, PLCG1, PRKCD, PTPN11, RASA1, SHC1, SHF, SRC, STAT3
